Organism: Homo sapiens
Source: Harmonizome dataset HuGE Navigator Gene-Phenotype Associations
Set type: phenotype
Association: gene-phenotype associations by automated GWAS curation
Measurement: genetic association by text-mining

Genes (34):
IGF1R, DCK, KIT, PYGL, FBXW7, PDE4B, FLT3, TYMS, NRAS, CCR5, IL15, TIMP2, TP53, EGFR, ERCC2, CDKN2A, CDA, JAK2, CD33, IGF1, NOTCH1, ABCB1, IDH2, CDKN2B, WT1,
GSTP1, MTHFR, IDH1, SLCO1B1, MMP2, TPMT, KRAS, NPM1, XRCC1

Gene set: Neoplasm, Residual
